GO term: triacylglycerol lipase activity
Species: Aspergillus nidulans FGSC A4
Database: Gene Ontology annotations
Description: Catalysis of the reaction: a triacylglycerol + H2O = a diacylglycerol + a fatty acid + H+.
Identifier: GO:0004806
Synonyms: TAG activity; triglyceride lipase activity
Parent terms: is a lipase activity; is a carboxylic ester hydrolase activity
Aspect: molecular function
Evidence codes: IBA biological aspect of ancestor; IEA electronic annotation

Genes annotated directly: enables, IBA (8):
ANIA_06950 ANIA_07403 ANIA_09106 ANIA_05379 ANIA_06621 ANIA_03276 ANIA_10875 ANIA_10805

Genes annotated directly: enables, IEA (5):
ANIA_01713 ANIA_06773 AN0408 ANIA_01799 atg15
